Gene set: MAX
Organism: Homo sapiens
Source: Enrichr library Transcription Factor PPIs
Set type: proteins that physically interact with the named protein or belong to its complex

Genes (96):
- L3MBTL2 (L3MBTL histone methyl-lysine binding protein 2)
- PLEKHA5 (pleckstrin homology domain containing A5)
- PIM1 (Pim-1 proto-oncogene, serine/threonine kinase)
- BLOC1S1 (biogenesis of lysosomal organelles complex 1 subunit 1)
- TAF1 (TATA-box binding protein associated factor 1)
- EP300 (EP300 lysine acetyltransferase)
- MGA (MAX dimerization protein MGA)
- GABBR1 (gamma-aminobutyric acid type B receptor subunit 1)
- EEF2 (eukaryotic translation elongation factor 2)
- CSNK2A1 (casein kinase 2 alpha 1)
- CLIP2 (CAP-Gly domain containing linker protein 2)
- TUBA1A (tubulin alpha 1a)
- SEPTIN5 (septin 5)
- TBC1D9B (TBC1 domain family member 9B)
- ZBTB17 (zinc finger and BTB domain containing 17)
- MSH2 (mutS homolog 2)
- TCF3 (transcription factor 3)
- MAPK14 (mitogen-activated protein kinase 14)
- CUX1 (cut like homeobox 1)
- DYNC1H1 (dynein cytoplasmic 1 heavy chain 1)
- HNRNPA2B1 (heterogeneous nuclear ribonucleoprotein A2/B1)
- SNIP1 (Smad nuclear interacting protein 1)
- HK1 (hexokinase 1)
- MXI1 (MAX interactor 1, dimerization protein)
- ACTL6A (actin like 6A)
- MYC (MYC proto-oncogene, bHLH transcription factor)
- TRRAP (transformation/transcription domain associated protein)
- PPP1CA (protein phosphatase 1 catalytic subunit alpha)
- HSPA2 (heat shock protein family A (Hsp70) member 2)
- TEAD1 (TEA domain transcription factor 1)
- MYCN (MYCN proto-oncogene, bHLH transcription factor)
- EP400 (E1A binding protein p400)
- YY1 (YY1 transcription factor)
- ARL6IP5 (ARF like GTPase 6 interacting protein 5)
- NMI (N-myc and STAT interactor)
- MAPK12 (mitogen-activated protein kinase 12)
- SUPT3H (SPT3 homolog, SAGA and STAGA complex component)
- CCNT1 (cyclin T1)
- SPAG9 (sperm associated antigen 9)
- AIP (AHR interacting HSP90 co-chaperone)
- PSMD7 (proteasome 26S subunit, non-ATPase 7)
- GGT7 (gamma-glutamyltransferase 7)
- HNRNPH2 (heterogeneous nuclear ribonucleoprotein H2)
- CDK9 (cyclin dependent kinase 9)
- MPHOSPH8 (M-phase phosphoprotein 8)
- CEBPA (CCAAT enhancer binding protein alpha)
- CPSF6 (cleavage and polyadenylation specific factor 6)
- HNRNPU (heterogeneous nuclear ribonucleoprotein U)
- PPP1CC (protein phosphatase 1 catalytic subunit gamma)
- EPAS1 (endothelial PAS domain protein 1)
- SLC25A6 (solute carrier family 25 member 6)
- PLIN3 (perilipin 3)
- HSP90AB1 (heat shock protein 90 alpha family class B member 1)
- FTH1 (ferritin heavy chain 1)
- COPS5 (COP9 signalosome subunit 5)
- RPL35 (ribosomal protein L35)
- SART1 (spliceosome associated factor 1, recruiter of U4/U6.U5 tri-snRNP)
- TAF5L (TATA-box binding protein associated factor 5 like)
- CASP5 (caspase 5)
- KAT2A (lysine acetyltransferase 2A)
- HIF1A (hypoxia inducible factor 1 subunit alpha)
- SMAD3 (SMAD family member 3)
- WDR5 (WD repeat domain 5)
- TXLNG (taxilin gamma)
- HDAC5 (histone deacetylase 5)
- USF1 (upstream transcription factor 1)
- KDM5C (lysine demethylase 5C)
- MAD1L1 (mitotic arrest deficient 1 like 1)
- FYN (FYN proto-oncogene, Src family tyrosine kinase)
- KAT5 (lysine acetyltransferase 5)
- FOXP3 (forkhead box P3)
- MXD3 (MAX dimerization protein 3)
- MNT (MAX network transcriptional repressor)
- RPL34 (ribosomal protein L34)
- TUBB4A (tubulin beta 4A class IVa)
- HSPA1A (heat shock protein family A (Hsp70) member 1A)
- CASP7 (caspase 7)
- PLEKHF2 (pleckstrin homology and FYVE domain containing 2)
- MED6 (mediator complex subunit 6)
- PFKP (phosphofructokinase, platelet)
- SMAD4 (SMAD family member 4)
- CSNK1E (casein kinase 1 epsilon)
- MXD1 (MAX dimerization protein 1)
- DRG2 (developmentally regulated GTP binding protein 2)
- CSTF2 (cleavage stimulation factor subunit 2)
- MAPK13 (mitogen-activated protein kinase 13)
- FUS (FUS DNA/RNA binding protein)
- PCGF6 (polycomb group ring finger 6)
- MAPK11 (mitogen-activated protein kinase 11)
- DMAP1 (DNA methyltransferase 1 associated protein 1)
- TAF9 (TATA-box binding protein associated factor 9)
- MXD4 (MAX dimerization protein 4)
- CSNK2A2 (casein kinase 2 alpha 2)
- RNF2 (ring finger protein 2)
- BRD8 (bromodomain containing 8)
- PPP1CB (protein phosphatase 1 catalytic subunit beta)
